AFF3 (Homo sapiens): relations recorded in curated interaction databases

AFF3 interacts with CCDC8 (BioGRID) [PMID 31343991]; CDK10 (BioGRID) [PMID 36736316]; CDK9 (IntAct/BioGRID) [PMID 23455922, 23602568, 26186194, 28514442, 32707033, 33961781]; CUL9 (BioGRID) [PMID 31343991]; DISC1 (IntAct) [PMID 31413325]; ERP29 (IntAct/BioGRID) [PMID 30021884]; HNRNPL (BioGRID) [PMID 28611215]; MLLT1 (BioGRID) [PMID 33961781]; MLLT3 (BioGRID) [PMID 20431927, 20854876]; PIP4K2A (IntAct/BioGRID) [PMID 28514442, 33961781]; SLX4 (BioGRID) [PMID 37071664]; STXBP5L (BioGRID) [PMID 25002582]; SYT2 (BioGRID) [PMID 33961781]; TFRC (IntAct/BioGRID) [PMID 30021884]; VIRMA (BioGRID) [PMID 29507755].